# AR (androgen receptor) (part 3 of 5)

Organism: Homo sapiens
Source: TFLink, small- and large-scale evidence

Targets, continued:
NLGN4X, LAMB4, SFPQ, BPHL, GPR20, TM9SF2, SLC36A1, FGF11, RXRB, CMYA5, GRIFIN, IMPG2, HDIP1, BATF, SULT1A1, RFXAP, CASKIN2, BRDT, ERICH1, ZNF793, SH2D4A, MKS1, NEU4, ATG2B, CASP14,
C1QTNF2, KCNA6, C2orf80, ADCYAP1, SLC1A1, SLCO2B1, HUWE1, NAB2, NDUFA13, OAS3, ACTR6, WDR91, MIDN, CCPG1, ATXN10, KIF18B, CLASP1, NANS, MAN1A2, RHBDF2, DBF4B, RPL14, SLC30A3, PAX5, NUAK2,
DIRC1, MAP3K3, VPS53, H2BW1, DCAF17, KCNS3, WDR31, DENND1B, FLACC1, DENND2B, ANO9, MON1B, ZDBF2, PLA2G2F, CNKSR1, UBR7, THAP1, HSD11B2, ZC3H12B, SNX3, FRMD3, CDCA2, FBXL5, CBFA2T3, ANKRD1,
SRRM4, DYNC2I1, RABGAP1, PPP1R14B, LYPD2, GFRA4, DYNLT1, KPNA4, CAPRIN1, C8orf48, RBAK-RBAKDN, FAM219A, P2RY12, HCRTR2, NDUFB6, ZDHHC21, TMSB10, PRAG1, NT5C1A, IRF1, DHX40, STKLD1, STK38, MYBL2, GPR6,
TIMM50, IRAG2, GHRH, MYCBP2, KRTAP2-1, CA11, DYNLT2B, CA2, ATG9B, PAGE5, BORCS7, LPIN1, LTBP3, ZNF569, TMLHE, GSDME, C5orf24, OLFM1, FCN1, PEX14, SLF1, CEMP1, KLK4, INPP5A, ZC2HC1A,
VMAC, PALM2AKAP2, DMAC2, RPLP0, TMEM52B, GOLGA8B, IL17RB, KCNK10, PAH, DLGAP3, ADA, TMPRSS5, CCAR2, NCALD, TMC1, SNRNP35, KRT3, PAX3, TVP23C, SERF2, HDAC8, UBE2V2, BRMS1, CHST6, TRIM50,
ISM2, B3GNT2, IL33R, PILRA, THBS4, NRG2, MBOAT2, HES3, PLEKHA6, GRHPR, OR2T1, SLC2A8, OR5H6, TTLL5, RCAN1, CKAP2L, SSPOP, AMBP, TNIK, COL27A1, CCDC138, NRP2, SPATA1, PSMD11, DDR1,
TCF25, ZCCHC3, LARP1B, LRCH1, SEPTIN14, PDE1B, LRRC49, MYG1, XK, F2RL3, SCN10A, TRIM63, KRABD3, CFAP221, CTRB2, KDM3B, OTP, MASP2, GNA14, RIPOR1, DNAL1, CCDC157, SLC24A3, KRTAP5-6, CACNA1F,
ETFRF1, TAF6L, CXCR4, SLC16A5, C6orf132, KRT83, XRCC6, FADS1, MGST3, SCGB2B2, MORN3, NT5C1B, ZNF236, RAD54L, MXD1, SPAG17, ANXA3, HOXA3, GSTA4, CHCHD4, RNASE7, ERVK3-1, KRT19, TWIST2, CNR2,
GABPA, CDC42EP1, SLFN11, TM2D1, ITPKA, NMNAT3, PLEKHG1, GOLPH3L, SLC25A25, CCDC88B, RAPGEF5, MOGAT1, PITPNM3, INTS4, FKBP1B, SERPINB11, CIP2A, PTPN1, TM7SF2, PTMS, FRMPD3, PRAP1, LIPH, ACOT2, VIT,
N4BP1, GRP, PCMT1, UTP15, MYMX, ARHGAP10, HOGA1, PROB1, ACSL1, GNA15, REELD1, TOP3B, GATD1, COX4I1, SPATA31A6, ATRNL1, DUSP23, ZNF626, ALDH6A1, GALNT3, AKAP4, PAK1IP1, TMEM200B, KRT13, YPEL1,
ZNF367, FAU, FAM114A2, BHLHA9, BIRC6, MYRIP, RPS27A, DOK3, HHEX, TICAM1, GPX8, NLGN3, MYBPC1, SREK1, TUBB2A, HLA-A, LRRC23, CDKN1A, SP3, GRK6, UCN, RNF225, MLH1, DHRS13, SMKR1,
CEP85, MRO, MIXL1, TNNT3, PTGR3, MGAT4C, SPTBN2, DPP9, ALDH3B1, KERA, LARGE2, KAZN, NINJ1, OSM, PRR23E, EDEM1, AKAP17A, DEFA6, ADPGK, KCNN4, MVP, SENP2, SLC1A6, BORCS7-ASMT, ZNF8,
GNG2, CBX6, ZBTB49, WDR18, MED27, METTL2A, PHF20, AZIN1, SUSD5, MTSS1, ZNF649, DICER1, SLC43A3, CCNJ, OTUD1, VMA12, OR8K3, CASP3, WNK2, NISCH, SLAIN1, ARK2N, MTRES1, SCGB1D1, C19orf33,
NIBAN3, HERPUD2, NAA15, GPR34, CFAP20DC, TNIP1, CD163, NEK1, TMEM127, JAGN1, DMTF1, CAPN11, PNMA8B, RGS21, ARHGEF18, TES, TPRA1, TMEM186, SEMA3C, OR6C4, FBXL7, KRT80, CHAMP1, OPA3, ZNF275,
FCGR2A, USP47, SMOC2, RIPPLY2, ZCCHC14, ZNF439, TRBV13, CBX7, PTGER1, LGR5, KIN, CASP6, FGD1, ZSCAN1, C1GALT1C1, CD300LB, TMEM105, STK32B, SEM1, IGHV3-64D, NPY, CYP4F11, ABRACL, ELOA, ELOVL6,
SELENBP1, MRGPRX1, PIP5K1C, PLCXD2, GALNT17, TRIM43B, TSC1, FAM199X, GPR22, KIDINS220, GATAD2B, TXLNB, PGAM5, CDK7, IPO5, SYNJ1, LYZL1, GNPDA1, POLA2, GMNC, ACTN1, C4orf50, CHI3L1, ZC3H15, C12orf56,
ABCB7, SLC15A2, BLACE, ACOT8, PDLIM1, WDR26, ARHGDIG, KCNH6, HELLS, SECTM1, ZNF808, TSNAXIP1, CDHR4, FOLR2, CHRDL2, LARS1, TRAJ43, TUBGCP2, DRC2, PKP2, NRDC, LRP11, BTC, ARL15, ST6GALNAC3,
DEFB114, CRELD1, CKAP5, OXT, PDLIM5, DRG2, ZNF620, TBPL2, COX20, PHLDB1, SPEG, WFDC3, FLCN, FMN1, LIPC, UBE2B, ERRFI1, IHO1, UBP1, SCNN1B, TEX54, ARSB, GRB14, TGS1, STRADA,
EIF3L, CD72, FAM217A, KRT10, EXOSC8, RRAS2, SHC4, FBXO4, SGCG, UBE2D2, RFTN1, SCN7A, OLFM3, CELF2, UGT2B28, SMU1, SLC7A4, HSPB1, S100P, UNC93B1, NOP9, LRRC1, BCAR1, CGB1, PML,
TBC1D10B, ZNF670-ZNF695, CNOT4, TMEM132E, LYPD1, EXD2, PLET1, KCND1, METTL3, TFAP2E, FAM181A, MRPS18A, CFH, LIF, TRPM5, TBC1D8B, CACNA1B, VMP1, HAND2, GK2, AKT2, KIF4A, TRAV9-2, RAC1, HBM,
UQCC4, MTRNR2L12, RAB6B, BSPRY, MGST2, EHD2, TEX56P, MAL, CD164L2, PSMA4, TRIM36, RNF187, MICU3, TAS2R20, SHCBP1L, ZNF581, DESI1, KIF21B, AGL, HAT1, KLRG2, RBFA, FMO1, TSKS, VSTM1,
LAPTM4A, GFRA2, CFI, ASB15, NUDT22, TEAD3, NOS1, GLMP, NLRP3, ACOT9, IRAK4, S100A7, PTH1R, SLC67A1-AS, NSUN3, ETS1, ETAA1, TRIM3, KCTD5, TRBJ1-4, EEF1AKMT4-ECE2, SEC61A2, COQ10A, PYCR2, KLK5,
TCP11L2, GPC2, NBPF12, ANKRD34A, GPX4, SLX4, IQCH, OSER1, FSD2, SPTLC2, GABRB2, MEIOSIN, TTR, PTBP2, MATN4, DBT, METTL18, PRKD3, KCNMA1, C1RL, RARG, HMBOX1, PLXDC2, KIF20B, CPNE8,
RFX5, FUBP3, GPER1, CCDC192, FNBP1, CYP2J2, FOXD3, H2AX, LPO, PRORP, MYOM1, KRTAP20-4, PPP1R2C, LDLR, WDR44, RNF212, LTO1, CLEC16A, NPEPL1, CCDC134, CLDN12, BHMT2, MCM9, RECQL, DPF2,
QPCT, ABI3BP, CLYBL, TTC33, PAPSS2, EFCAB10, PLPPR2, OR10H5, SPACA3, IFT20, SEC22A, LCN12, LTN1, MYO18A, LRP2BP, SIRT6, LHX8, CHAC1, NKX6-1, SESN2, CNTN2, SFI1, NRM, ALKBH6, SOBP,
NCAPH2, GGNBP2, SPDEF, KIF2A, TRAJ52, PTPRK, SMYD4, RANBP6, IL22, NXF1, SH2D4B, ZNF837, DHX36, BLVRA, ABHD12B, LLGL1, XG, FRS2, PGA5, PRRT1B, ZUP1, NNT, GET1, VWA5B1, CKAP4,
IGLV2-14, EIF1AX, CROCC2, CREBBP, LBHD1, ACSM1, MRPL9, MAFA, CAPN3, CYP21A2, APOE, KCNJ13, SH3BGRL3, HDC, DAPP1, ATOSA, C22orf23, ZBED3, MGLL, NOL9, APOBEC3D, SH3YL1, KLHL10, AMN, CDON,
TECTB, MEF2A, CNR1, KPNA7, TNFRSF14, TCEAL4, MRPL19, SLC25A30, GNG4, POLR3GL, VWDE, POLR3D, RIPK4, SCGB2A1, OR13C4, LRRN3, PLXNA1, QSOX2, SLC71A2, KRTAP1-3, EEF1E1-BLOC1S5, IDS, ACRBP, DRC5, DCAF8,
CORT, VAT1, TIGAR, ZNF852, PCED1B, SYT11, FAM151A, YARS2, AADAC, SP7, APOLD1, ZNF157, SLC41A2, ENPP7, TNXB, BEND3, TFEB, ZNF132, SAP18, TPK1, ARL2, KCTD8, PTGES3, EPYC, ANKEF1,
MCMDC2, DSG1, SMC3, ZNF408, GJD3, B4GALT1, PKD1L2, CORO2B, MACO1, VCAM1, PPP1R12A, ANKRD26, ADH1C, TRMT44, FAM50B, RBPJ, KISS1R, HIGD1C, COL6A1, TRAJ23, GCNA, CHRNB1, ESF1, PSAT1, NKX2-6,
PDZRN3, LRRC3B, CELSR2, HCLS1, NSRP1, OR13C3, CCL27, TAOK2, CABP7, PROC, ZNF417, ANKRD50, EXTL2, TACR3, TSPO, TRERF1, RAB17, EXOC6B, RALGAPB, HNRNPA3, FABP9, PNPLA5, GNAT2, ZWINT, CHRNB2,
SERPINI1, NOCT, SFRP5, LCN10, OSTC, POLR3B, GTF3A, PSMC1, LTK, INPP5B, PDIA5, FAM149B1, TNC, DMKN, GIT1, GARIN1B, HPF1, FOXO3, GALNT18, HNRNPF, DHX16, IRAK1BP1, DENND2C, GDI1, CD59,
ALG11, TTC32, IGHV3-35, RNF26, PAX1, GMFB, KTI12, BLZF1, USP50, ZNF704, YPEL4, TFB1M, GABRG3, TMC8, NEK6, INTS7, MINDY1, KDM5C, OIT3, FAM167A, TMEM202, RPSA, DEFB124, SLC25A29, RCOR3,
ZCCHC17, SSPN, DPH6, DUSP13B, ZNF575, UNC5B, MED4, PLXDC1, CLSTN2, SWT1, GRB10, FKBP10, DNAJB1, BASP1, ART4, TMEM102, PIGA, PRRX2, DDX53, ALKBH7, RGMB, LGR4, ASB14, SNAPC2, CFAP184,
MTRNR2L5, OCA2, LRRC27, PIGW, PPP2R2C, YWHAQ, EVA1A, NSFL1C, ATG16L2, ZNF454, ADAMTSL4, IFNB1, TMEM244, SRA1, WNT10B, MSL3, NUP58, PRICKLE1, SLC6A4, GPAM, NID2, CABP5, RASGRP4, TTC4, KLHL11,
TBC1D20, LINC02694, GIMAP5, UBXN10, COLQ, DQX1, TMEM107, ZNF536, QTRT2, MMP24, CIMAP2, ARHGAP5, WDR25, IRX2-DT, COL4A5, SIK2, NUP214, ZNF385D, GPR146, NNAT, MYL2, ZPLD1, LEFTY1, HOXC5, PAFAH2,
DNAJB14, RAB36, FIGNL2, ACO1, ZNF235, ALG10B, SNX10, MRGPRX3, HCRT, UROS, ZBTB39, BCL7B, HOXA5, SIRT4, YWHAE, NPEPPS, MUC2, FYB2, MAT1A, AGTR1, TUBG1, RTL8A, TAP1, EGF, IGBP1,
MOCS3, HS3ST3A1, LMO7DN, DNAH6, TAF1B, IFI27L1, CCT6A, PLA2G4F, IFNA21, AGXT, BBLN, RPL10, WDR49, MAML1, SQSTM1, KCTD10, PTPRZ1, IGHV3-72, JUN, CCDC169, NEURL3, OSBP2, GLIPR1L2, SLC35F4, MAPK8IP2,
MTERF1, ROR1, RADIL, CTXND1, SLC16A3, SIGLEC1, XRCC4, MCPH1, NCF2, TBX20, TUT7, GPR19, EXOSC1, ACBD5, JAM2, CWF19L2, RASL11B, LY6G6D, CRISP3, C10orf67, BHMT, BLTP2, HSPA8, TSTD3P, NOP14,
IQCK, HEBP2, FYN, OPN5, TRPV6, TALDO1, NAP1L3, ISOC2, FCGR3A, XKR6, RHPN1, NIFK, NMT1, PODXL2, SLCO1A2, PLA2R1, MBIP, ALDH8A1, PTPN5, RBM14, PARP3, ULBP1, AFF1, RRAS, ZNF677,
ZNF143, IGLV7-46, KLHL14, FCRL2, NCBP1, SKIL, TTC23, LPAR2, ERN2, SHISA5, EMD, HSF5, IER2, B3GALNT1, MYH7B, SLC6A13, ZNF804B, DRGX, WWTR1, FOXN1, CCR5, ABHD18, LAMTOR5, TBCC, LSP1,
STAT3, NHS, SLC9A2, ALOX15B, ELP6, THOC6, C4BPA, PPP3CA, ZBTB44, CD248, NECTIN3, PAPLN, GEMIN8, SLC12A5, TAS2R46, APOL4, GALK2, ZNRF1, DPP6, WFDC5, CAT, AGAP3, ERICH2, ASL, ZSCAN12,
SHC1, TM4SF1, UNC5D, SKIC8, ZNF671, IL36G, FAHD2A, GRHL1, SORBS3, RFESD, DYM, TLNRD1, PCDHGB2, MATN2, TSPEAR, HOXA4, LCN8, NUP35, TPSD1, SAV1, MIMS2, ZNF689, VSIG1, GDI2, METTL25,
AMER3, ODC1, ZIC2, AGT, RPL22L1, PIKFYVE, IL7, VTCN1, THPO, ACAD8, FASTKD2, ANKRD39, PABIR3, RRP9, MXRA8, MTMR8, CASD1, SF3B6, GNL3L, ABCF3, PLG, C2orf72, IFITM2, ITPKB, HMX2,
TCTA, FBLN5, NEDD8, INO80B, WDHD1, BLK, PRR14L, WDR83, PGM1, RBM18, TMEM41A, ACSS3, SLC25A34, PROSER3, PCDHGB6, DNAAF11, C1orf146, EIF3M, TMEM275, ZNF680, ZNF91, GPR156, RELCH, SLPI, TCF24,
MEIS3, CDC20B, MAPDA, PREPL, MRPL40, TTC22, CTNNA3, NKX3-2, MIIP, HSP90AB1, ZKSCAN5, CR1L, SPG7, LCA5L, CDHR1, AGA, PUS7, CCDC71L, IMP3, OR8D4, NAP1L2, NOLC1, WWC2, NDP, TRBJ2-5,
RAI1, MGAT4D, TPRG1L, MSH5, DND1, TEDDM1, DHRS7, TRAV26-2, SLAMF1, ZNF696, SUSD6, DPEP2NB, FAM171B, FEZF2, ZBTB26, MS4A8, ERCC6L, GPR31, VARS2, BAZ2A, SAA2, DCLRE1B, CMC2, HS2ST1, ANKRD20A3P,
PAX2, WT1, ATP6V0D1, SNRPB, EIF2AK1, PITPNM1, AMN1, ASPDH, COX6A2, TMED2, PIM2, UBE2Q2P16, CLTCL1, GRID1, SCML4, SPINT2, ASPM, SEC14L5, ZFP3, PREB, COMT, TRIML1, KIF12, G6PC3, ARAP2,
ARMCX1, DERL3, OSGEPL1, KCNC1, PRR13, EML3, ST6GALNAC5, NDUFA1, TRPM1, RPP21, SRL, NAV1, TRIM64C, MROH8, NDUFS8, ZNF273, PHB1, CIB3, DHFR, ISX, BLOC1S2, ARPIN-AP3S2, CMTM2, SEC11C, SAR1A,
DCAF11, HECA, HLA-DOB, RPRML, EIF4EBP3, DHX32, KPNA1, SIM1, BORCS8, DNAJC7, CYB561D1, OR4M2, SMCHD1, RBPJL, S100A12, NAT10, TM4SF4, C18orf21, ARSD, WTAP, ACADM, SMARCD2, TTLL3, TRIM23, FNDC3A,
PLAG1, WAPL, BTK, NHSL2, BOD1L1, TMEM256, GDPGP1, TNFSF11, TRPT1, FAM240B, OR51F1, RGS19, TOR1A, SLAIN2, CDRT4, DCTN3, CSMD1, HIPK1, TMEM69, POLR2J3, RTBDN, PDIA6, TMEM42, RPS6KA5, NPC2,
KCNQ2, ELP4, IZUMO2, FAM8A1, POLD4, KLLN, MROH5, SEC23A, CA10, KDM4C, SPOPL, TNFRSF13B, RASGRP3, KRT7, NFKB1, B3GALT4, CBR1, SPATA13, UBE2W, FAM168A, CD101, PEX6, SNED1, C2orf92, ZNF491,
HOOK3, SPATA6L, SLC29A1, TEX15, C6orf89, ADORA1, KLHL24, EFEMP2, CALB1, XKR4, PRKACG, PLSCR5, LY6H, SNX19, TRIM45, SNX32, ALPG, C1orf105, RPS21, VAMP3, UNCX, OR8S1, LUZP6, SPMIP9, NT5C,
OR2AP1, KANSL1, IGHV3-64, TH, CCDC3, SDHD, PGAP4, NFATC2, FANCE, MEI1, CPNE7, ACAP1, CCL11, FRMD4A, PTK6, OPRPN, TMEM25, THAP8, ZNRD2, NF1, ELMO2, KCNAB3, NPDC1, IDO2, TNRC18,
TBC1D10C, WDR1, JAM3, NME2, TUBGCP6, ASPG, HSPA4, CBLB, TPR, ZNF35, IGHV6-1, RNF170, ADRA1B, LAMB1, RBM6, HDGFL3, TMEM41B, IGFBP7, ZFPM1, C1QTNF6, HSPBAP1, CLCN6, ATXN1, COX17, FNDC3B,
LMX1A, GC, TFAP2C, HECW2, PSEN2, KRTAP6-1, FAM167B, ID3, COQ5, RNF169, YWHAH-AS1, COL4A3, TTBK2, SLC7A13, ACO2, FEZ2, GLCCI1, ELAPOR2, CFAP276, ZNF415, WDR36, ANKRD30BL, CPNE3, WASHC2C, AKAIN1,
AGAP4, ELP5, WDR81, PCDHB6, ST6GALNAC4, RGL1, MKRN1, OR8U1, HS3ST3B1, KLF9, EPN3, PFAS, NUB1, OSCAR, CXCL2, NUFIP1, ADNP, PCBP2, ROBO1, WASF1, CTTNBP2, ISG20, ST7, MEGF8, RRP36,
EHMT1, TAF2, WFIKKN2, DRG1, CCDC73, CDH10, DUT, TLE5, PPP4R2, ANKRD13C, ANKRD30B, CLEC3A, TPP2, DOCK1, LSM8, MMUT, INTS8, MYL1, CCR1, PTGER3, NSD3, BMPR2, LRRIQ4, IGSF23, LRRIQ1,
SLIT1, FRYL, CADM3, NSUN7, RTL3, DDT, NEIL3, RND2, TRAV17, UBL5, TMEM120B, ZNF805, LMBRD2, KPNA5, GLIS1, SCYGR5, ZSWIM8, STMND1, LMAN2L, MYPN, FBLN2, PRKAB2, KLK7, FYCO1, PDS5B,
TRIM39, FUOM, YTHDF2, TMEM39B, STARD9, NOL4L, IL21, GOLGA6L22, EDF1, KCNMB2, ZNF75D, GEN1, BRD9, ALKBH1, EMILIN3, NSL1, ARMC1, FGF2, GLOD4, NAA40, MYO9B, ITGB2, EBP, TSPAN1, PINK1,
GIMAP6, AMY2B, OR1L4, LINC02881, KL, MOGAT3, PCGF5, MMAB, AK3, DMC1, MYDGF, RETREG2, TECPR2, NPC1L1, CDNF, CRIP3, MTCP1, SLC13A2, SLC29A3, MYO9A, WWP2, CARD8, GRHL3, MUS81, TTN,
RPS5, TMEM138, ALDH1A1, BCL9L, THBS3, CFAP43, DHCR24, SARDH, TAMALIN, THAP2, STXBP5L, KIAA1958, DZANK1, ARHGEF38, GARNL3, PCDH17, PLA2G4A, IER5, RECQL5, RNPC3, RNGTT, TRMO, MITD1, COX10, ZCCHC8,
IQCE, MINDY3, DNASE2B, ADAT1, SPMIP11, PPP1CC, RPS26, LANCL2, NXNL2, STX12, TSPAN18, DHODH, SC5D, CPLX2, TMEM50A, PAAF1, PLA2G5, MEIS1, MRPL44, OPTN, SUPT3H, PYDC1, DDI1, PHOSPHO2, ACTA1,
PARVB, CXXC4, PRIMPOL, UPK3A, GRN, SLC52A3, QRICH2, IFNE, ATAD3C, ADPRM, RMP64, RAB1A, CACNG8, NFIA, GADD45GIP1, WSB1, LAMTOR1, FBLL1, JSRP1, RTN2, MZT1, BLOC1S5, ZZZ3, FHIP2B, KCNE2,
NAP1L6P, KDM3A, KCNK1, DUSP14, ST8SIA4, GOT1L1, GBX2, RABGGTA, VCPIP1, PLCZ1, SF3A2, SDS, CILP, MR1, APOO, CTNND2, CHST9, RHEX, NOMO3, NIPA1, SLC6A19, RHAG, ZNF225, OC90, TKT,
NEK7, MGAT4A, FAM89B, SUN2, FAM24B, HACD3, PUDP, RNF166, ANK2, PTK2, UTP3, MTG2, JRK, EPB41L4A, INTS6, SEPTIN8, DEFB127, SNAPC5, DNM1, DELEC1, RPS6KA3, CCSER1, DENND1C, ABAT, MFN2,
OR2C3, DMP1, RNPEP, CREG1, SLC26A9, C11orf71, HORMAD1, ITFG2, RAB30, ZYX, PRRC2A, SPATA19, LHX1, FGL2, SLC6A15, SLC2A3, TMEM144, CXCL17, TCEA3, TASP1, VWA3A, ZDHHC16, MRPL39, SLC1A5, TNK1,
OMP, ZNF518A, TCIM, MAP3K10, COQ2, PKN2, CDCA3, AP2S1, LOC645967, PIP5KL1, CCDC154, CIMAP1B, PRSS54, RBM10, ZNF625-ZNF20, NECTIN4, GJC2, ECHDC3, ADD3, ILF2, FNBP4, BUD31, SLC7A2, EIF5A2, CLBA1,
POU2F1, CYB561, NR0B2, PEMT, IMPDH1, CYP2C18, SEPHS1, TRAF2, NTS, CTCFL, PPARGC1A, KCTD6, DSG3, CCDC18, THRA, CES1, TAX1BP1, PCDHB10, SMIM1, ERLIN2, GSK3B, CARD9, PGF, MATK, LRRC14,
KDM5B, DACH1, NIT2, WNT2, TRAPPC9, CRYZ, MCHR1, MTX3, SARS2, RNASEH2C, PSMB3, GSDMD, FRMD1, RFC3, GABRG1, MFAP1, TMEM185A, HADH, FANCB, KDM1A, TSGA10, THBS1, PTCH1, C1orf54, AP1S3,
ZP3, KRTAP7-1, QRICH1, FCRL1, MILR1, CAMKV, BLTP1, GCN1, RBM3, TMEM163, CH25H, B4GALT7, DYNC1I1, ZNF571, KANTR, SPMIP2, TRAV30, TLN1, SETD9, LPAR6, DNAJA2, SLC5A9, LYPD3, PTP4A1, ANKRD34B,
LEAP2, PRNP, ABCD4, IGSF8, GPR4, AP3B2, ZNF816, RBX1, BLID, POLK, FAM229B, HDGFL2, MYOF, RPS19BP1, MSANTD2, ALDH3A2, ICA1L, BCAS4, DMBT1, CDADC1, GPR149, YJU2B, ADAM18, IYD, CMTM7,
BLTP3A, PFDN1, ABCA4, IAH1, CDH13, SPINK5, DUOXA1, LEO1, AFM, SLC16A11, HEATR4, TMC6, ICOS, OGFOD1, CAD, CASKIN1, CUL1, RIMS1, ATG5, KLF6, FBXL17, GNB5, TMEM33, FGFBP1, EEF1AKMT4,
DCTN1, NME6, C17orf100, ECE2, LAT, G6PC2, GPRIN1, CES4A, TRPC4AP, OR7A5, EHD4, CCNH, MYZAP, GPR107, LINC03043, CCDC83, NUDT11, SLC49A3, ANGPTL5, PCYT1B, TEX35, SREBF1, MDP1, ANKLE1, TPM3,
ZAR1L, OLAH, SLC2A2, TATDN3, COG7, TRMT13, LHFPL7, HOXA1, WFIKKN1, SEC14L4, MGAT1, PDSS2, ACSS1, FAM111B, SYNC, STK10, FKBP1A, BRINP3, EIF4E3, CASP8AP2, NEMP1, MED28, GSTM2, SIKE1, SEC11A,
ING5, NFATC4, CIAO2B, SKIDA1, ARHGAP33, GCGR, RNF128, XYLB, IDNK, FAM110D, SRRM1, TIMM10, CCDC125, CDC73, HS3ST4, PAFAH1B2, RAP2B, NIPSNAP2, ARMC10, TSC2, CCDC47, DLG1, PPRC1, MDFI, PAOX,
TMPRSS11B, SCAND3, PLK5, STON1, RRP1, CRAMP1, TIMM22, ATP2C1, POU3F2, TMEM31, SNX1, CWH43, TTLL6, SLC25A5, USP6, ITGB7, CST9L, LRRC36, CLVS1, GOLGA3, CHD9, L2HGDH, ZNF821, PRAMEF18, ILRUN,
ADCY7, NKRF, IL20RA, MED18, TSHB, MRPL34, TSSK1B, HMX1, NUP93, WDR75, STK36, APLP1, SLC30A4, PTCD2, FHIT, PIGN, MIS18BP1, LCMT1, NALF1, RERE, TMEM94, SFTPB, PEX11G, COQ8A, RBM7,
GOLGA8N, CDC20, PSTPIP2, ITSN2, ZNF628, TRIM34, CNTNAP1, NDUFA5, MICALL1, TPT1, TBP, SEPTIN2, PLCL2, ATG12, FXYD7, BPTF, GAL3ST3, SFRP2, SLC10A4, SLC25A38, SLC22A16, MPDZ, ANKS1B, H1-4, ANXA5,
TNN, LPAR1, PCARE, BCL2L14, PTPDC1, NKAPD1, THBD, DCTPP1, RNF133, CALHM2, FLRT2, DCLK3, RPL22, YWHAG, COL9A1, CCNT2, FAM120A, NTSR1, DLEU7, PEAK3, NFATC1, MS4A6E, ACKR5, MSRB2, OR4D9,
TMCO1, OR10R2, MDK, EFHD2, PNMA2, CASTOR3P, FBXL18, NAPA, AP2A1, CD180, INTS11, CBLL1, TRABD2B, NSUN4, RGS12, ST18, TYMS, COMP, RTF2, LANCL1, MAG, ZNF234, GAB2, ERLN, FAM20B,
KIF25, ASB6, SH3RF3, DRC7, RCVRN, PLEKHH3, PRMT8, DIRAS1, BOLA3, TBCEL, DDX1, TNR, TTC39B, SIGLEC9, ZNF286A, FAAP24, CCDC175, MAN2C1, MST1, TMEM167A, ERCC3, SAP30BP, RND1, RFX3, SCD,
RMDN3, CFAP298-TCP10L, PTH2, L3MBTL1, PIK3CB, XPR1, ZNF319, DCD, DHRSX, ZNF692, RPE65, TTPA, XRCC3, BCL2, ACOX3, PTPN20, FOXJ3, QRFPR, COPZ2, LSM1, SRSF7, PPBP, TPTE, AFF3, MANEA,
FAM216B, NQO1, ABCB9, KAT2A, OSBPL6, BCL11A, ZFYVE27, SMIM3, MTRNR2L1, RXYLT1, HSD3B1, ZFYVE26, HMGCS1, CSNK1G2, MT3, ALX3, VSIR, PTPN7, IFITM1, MTF1, AHI1, UNG, TENM4, GNG13, DOK7,
HAVCR2, KRT78, TAAR5, PIN1, GATAD1, STAT2, CATSPERQ, HPCAL1, XKR9, IFNA1, RNF141, LYRM4, PIGY, TAGLN3, OR6C2, PRPF40A, DSCAM, C3orf62, ANKRD11, ZDHHC24, CCDC121, OR6B1, PCGF6, AKR1B15, GLO1,
AKAP12, KLRG1, HOXB8, CANX, LNP1, SUCLG2, CD300C, FAM3B, ATG10, TTC31, TTI2, BNIP2, DHDDS, STIM2, LRRN4CL, PURA, MTRF1, PRPF6, RARB, LACTBL1, TTF2, GID4, EIF5AL1, BCAP31, ADGRL3,
TFDP3, NIPAL3, CREB3L2, GADD45G, ZBED11, ZBED8L, ARL14, ZFP41, CHKB, C9, LCA5, NOC4L, ZNF592, SOCS2, ASB5, SLC35A3, RBL2, GOLIM4, PHF8, TRIM37, HTR1D, KPNB1, PUS7L, PCDHB3, VXN,
SLC50A1, ATP1A2, ADGB, GPR27, ZNF474, WAC, TMEM132C, HEG1, DAND5, YAP1, KRT34, ADAMTS2, ZNF740, ASPHD1, CEP192, ACVRL1, IL11RA, MAGEB6B, CAPN9, ISCU, WNT10A, RPS19, SLC25A24, MTUS1, SMIM11,
SERPINA4, TOMM5, GPHRA, SCRT2, HPS1, NABP1, RHOB, CLRN2, VDR, METTL2B, H1-1, ATP5PB, IRF8, RTL10, CPT2, CASP2, ABHD1, PPM1B, SEPTIN4, KBTBD13, JUNB, USP49, DDX31, REDIC1, EPS15L1,
PAGE1, SCRG1, PGBD4, LMLN, SPATA31F1, RASSF6, SIRPB2, MROH2A, RBM4, ZNF222, NTNG2, TAF1D, PLA2G1B, TSPAN14, ZNF845, HINT1, RP9, MTUS2, CCDC200, GP5, ZCCHC4, SUMF1, TRIM21, SLC4A11, PITRM1,
C1orf50, METRN, KRT71, EIF3D, HOXA10, NUMBL, VNN2, SIX3, ATCAY, PNPO, PDCD1, RGS22, NOP16, DENND3, FNDC5, TMEM40, CD84, GFM1, GPR155, IGLV2-18, ALMS1, ZNF177, ZSWIM5, GAK, PPIA,
MYRFL, AZIN2, EXOSC2, DPYSL4, TMEM161A, GPLD1, NHSL1, UCKL1, TOMM40, EFHD1, GCNT1, HOXA11, CACNG4, CCSAP, SYT12, TRAJ41, MPG, FCER1G, PILRB, NDUFV3, MFSD8, GIPR, DYSF, IFT80, USP38,
TEK, OR6C68, BAIAP2L1, CCNE2, GABPB2, CYFIP1, TFR2, SMARCA4, LRRC70, SLX9, POLR2I, TREX2, CEACAM20, KCNJ14, TUBD1, ZBTB43, COG6, MAP2K4, NTNG1, BMP6, ZNF99, FBXO42, TSPAN11, IGKV2D-40, MRPS27,
DMAC2L, H2BC4, MIF, NDFIP1, CMKLR2, CCDC42, SYS1, CTIF, GPC1, ACP5, S100Z, C4orf46, SORCS1, HHATL, S100G, COX7A2L, BACH2, TSPAN32, RGS10, SPMIP5, KLK14, CX3CR1, VPS37D, RAB39A, ETNPPL,
P4HA3, C1orf74, HLCS, CRYGN, SMURF1, E2F8, LRRC8D, RILP, PSPC1, INPP5K, PIMREG, TCEANC, TNFRSF13C, H2BC5, CACNA1G, BRMS1L, MRPL51, TXLNA, DYTN, TINAGL1, NAA60, KRTAP25-1, GRK4, PPP1R15A, COL25A1,
CMSS1, PRSS45P, GNL3, CHKA, POR, QARS1, GPR18, C9orf57, EPHX3, RALY, CENPV, B3GALT5, RAD54L2, MCOLN2, NSMAF, RNF167, CEBPZOS, NCCRP1, ACP2, SMARCE1, DYNLRB2, PNLDC1, GPATCH4, CABCOCO1, TMEM250,
DMRTA2, CNTFR, MELK, MRPL12, PARK7, MEP1B, UGT2B4, CGREF1, AARD, LYSET, UBE3A, TBC1D8, KCNG2, TMEM139, HIPK2, RPL12, DISP1, TYROBP, CFAP47, UBR2, STXBP2, UFSP2, SULT4A1, GIGYF2, TCF21,
ASXL2, KIF7, ADPRHL1, ANXA1, KRT84, UPK3B, PSPN, TRIM15, ZNHIT1, LPP, RALGDS, FIS1, KIAA0408, AK2, PM20D1, AGR2, MIMS1, LNPK, SBDS, GFOD2, WEE2, CHST10, ZNF41, ASPN, MAP7D3,
ZNF699, CSKMT, POTEB2, CNGA1, POFUT3, STT3A, KRTAP10-9, PTPN23, LINS1, CTSH, ZNF263, TAGLN2, CLN3, TREML1, ALG12, PGBD5, MAN1A1, TAFA5, PDPK1, LRRC37A3, B3GAT1, IGHMBP2, MRAS, UQCC6, USP17L23,
PMIS2, ADAD2, TRAV8-1, TRPC5OS, CASP8, KCNK9, S100A7P3, CCR2, OSTN, HMSD, PCBP3, ZNF114, MYH13, SAMD14, ZNF251, ARPC4, POLL, AS3MT, TMEM79, ME3, MDN1, SLC61A1, NOP58, PSMC5, FAM3A,
MEX3C, ZNF511-PRAP1, RAB23, UQCRQ, NENF, AFF4, PLA2G2E, DIPK2A, SH2D1A, SLC35A1, ANK1, CPSF7, TMEM130, L3MBTL4, ZBTB25, PRCD, KANK1, C2orf42, TMPRSS11F, ARHGAP27, RTP1, RHOT2, ZC3H14, RNF126, ADGRG1,
BEGAIN, REPS1, OTOL1, SAMD15, KIAA1671, PROS1, GRIK1, GOLGA1, COPS8, IQCN, SMARCC2, ZNF528, ST3GAL4, SCP2, MED26, AP1G2, SRF, NALF2, IDI2, AZI2, UBTF, ITGA7, RPL31, RGL2, PSMB7,
PPIP5K2, LCN15, PNN, SCFD2, PCDHGA2, MUTYH, FAM110A, MUC20, S100A8, PPM1D, UBXN8, LCT, RPL28, NRF1, PNOC, ATP5MJ, GJB3, ERMARD, TRPC5, VWCE, RINT1, NDUFV1, DENND5B, CLDN14, DNAJC5,
CUL5, NTMT2, CHST8, THEM5, STXBP4, CPSF4L, OR1J1, DPEP1, SOX17, WNT16, SLC35F2, P2RY14, SAMTOR, EMP3, TMEM256-PLSCR3, TMEM230, EVL, CAMK1, RSPO3, DNAJC10, GNRHR, POLR3C, ITCH, MRGPRE, ASCL5,
SPRY4, TRIM17, MRPS5, ADRB1, ZBTB7C, RSU1, SCUBE2, CAPZA2, COXFA4L2, PP2D1, RELL1, OR9G1, ERVW-1, HS1BP3, FAM78A, CLRN1, RAD50, TBL1X, ITM2B, PIGX, C16orf54, NRARP, RANGAP1, RBP1, RBMS2,
LHX6, DCPS, USP35, GALE, SOX1, ZNF333, MEI4, CLDN10, ANKRD49, ZNF788P, ABCC11, FAM186A, PIGH, BDH2, GCDH, RPL36AL, SLC16A12, QTMAN, GCAT, GPHB5, HEMK1, FIGNL1, SCCPDH, CEP152, DNAJC25,
LPCAT4, SCYGR2, THSD4, NXPE2, SGK3, KCNV2, CAPN7, PDIA3, SLC13A3, RAPGEF3, FDX1, AP1G1, LRP5L, GPX6, THOC3, FLRT3, TNFAIP6, METTL4, PMEL, HMX3, ZFYVE16, ZNF697, MIOX, TRIAP1, GPN2,
SPATA4, CTC1, TRIM24, ADIPOR1, GHR, ARHGEF10L, COL11A1, LUZP1, PIP5K1B, URM1, MRNIP, ARHGAP26, RAPGEFL1, TAS2R41, PLEKHA7, SNRNP40, SAMD9L, NUP98, PTPN21, NKG7, LMBR1L, HMGCL, CD79A, ADAM19, SYNGAP1,
NUDT17, GTF2IRD2B, SAP30L, EPHA6, LRRN1, ACTR2, UNC93A, WTIP, SLC35F5, POMGNT2, SLC25A47, LKAAEAR1, MT-CO2, ZNF688, CDKN2D, OR6K2, CD5, ACSL3, IL10RA, DGAT2L6, AHNAK, OR6J1, ENTPD5, PDE1A, GOLGA4,
MSGN1, CNTN1, RPS27AP5, GALR2, PSAPL1, RNF135, SEPTIN7, CLIC5, SNRNP200, MT-ATP6, SNX24, SHISA7, SLC10A7, SCFD1, TRAJ1, ABCC8, PLIN3, CPVL, SLC6A7, GP2, HEATR5A, IGSF11, PON1, FRS3, ZNF7,
CEP68, BTBD1, NAPG, SLC12A2, CNOT3, PCK2, TMEM236, PRR23A, ECI2, NBPF19, MSN, FAS, TBX4, HNMT, PIWIL4, OTUD4, TRAV40, CNOT10, ARL10, TMEM26, PIP4K2A, CENPM, CARF, MDGA1, SPATA31H1,
MTMR3, H2AC25, ZBP1, ADAM33, RPL17, ZDHHC11B, UTP4, ZNF141, N4BP3, FOXL2NB, ASTL, PSMC3, ZNF365, ADCY9, MAD2L2, PRDX6, PHF6, NIPSNAP1, NLRC3, RETN, DNAH7, HID1, IL19, UXT, PTDSS1,
BCL10, PCDHA8, SLC7A6OS, ARPC1B, C19orf73, CLCN5, DRD1, KCNE4, RIGI, CYP1A2, HAUS5, SRSF4, MRPL15, RHBDL2, BMP3, SMIM11B, STAC, ARHGEF3, MBD3, TRPM7, OSBPL2, SLURP1, IL20, TBC1D32, WBP2NL,
ABHD17B, IFNA5, TCF15, ELOA3DP, RRM2, PATL2, H2AC21, MRPL50, NRL, TOP2B, SLC17A4, RSAD1, SACK1F, TAMM41, COLGALT2, IFT22, PRF1, CD96, RIC8B, FAM151B, FEM1A, RESP18, SRPK1, PITPNA, TYMP,
SLC22A12, CIZ1, HK3, NFIB, RP2, CCIN, EXT1, FEV, PHKG2, CABYR, VIPAS39, ZKSCAN3, MED29, LCTL, VPS4B, TOB2, PITPNB, KLHDC1, TRIM58, PLCL1, FCRL6, TMEM91, LPCAT2, PKP3, RBM39,
TMEM184C, HYOU1, LRRC38, RASD2, LMOD2, ZNF407, SLC39A11, SYNPR, SIRT3, TMEM128, NIPBL, KIAA0586, UQCR10, TMEM60, SDCBP, ANKRD40CL, CENPF, FAF1, RIOX2, SLC26A6, PTOV1, NEDD8-MDP1, METTL6, CDX1, TNRC6C,
GLB1L2, ZNF432, PABIR1, PPP1R9A, SHARPIN, ISG15, NPHP3, ZNRF2, SELL, MYOCOS, CAMK2D, PYCARD, BICRAL, ZNG1E, NID1, TP53I11, CACFD1, IL6R, UBE2A, LRP3, APBA2, NPTX1, ATP11C, KISS1, SCTR,
APBB1, EBPL, CCL13, C11orf97, FZD3, HNRNPH3, CIMIP2A, POU2AF1, ETV1, DRICH1, SRPK3, KCNE3, TTC21B, MIPEP, INAFM1, CKS2, DHX58, BCAS2, CROCC, BAZ1B, IL12RB2, FOXJ1, SMTNL2, AURKA, KCNA2,
ZNF675, C3orf22, POLR3G, TRIM5, AIFM1, AGO4, TMEM210, PPL, PIK3R3, OR2H1, AURKAIP1, EFCAB12, IFNA17, BCAT2, ICAM2, ARPC3, DRAM1, ANO10, BAK1, AKAP14, CCDC70, CNOT12, LRTM2, MED14, IGLV6-57,
TVP23A, CNGA4, DGKI, AREG, HTR2C, FBN1, EPS8L1, BCL2L12, AK5, C12orf42, RHBG, DOC2A, ARHGAP42, SPDYE2, MMP14, OXR1, KRT86, SLCO4C1, BEST2, NOB1, RASGEF1A, CD3G, EEF1AKMT3, SYNE1, COPG1,
DHRS1, BPIFB3, FGF21, CFAP70, CHD7, TNKS, H1-3, CAMK2B, IGSF6, KIAA1217, RNF157, MOSPD3, SLC16A14, MOXD1, MBNL3, STUM, ATAD2B, SMYD2, KLK6, CYP2D6, AIF1, DLK2, CCDC188, PHYHIPL, NIPAL4,
WDR20, ZFAND1, SNF8, PTPRS, F2, GSPT2, SMIM36, TIGD4, SFXN3, ACOT7, ARHGEF19, LSM6, ZG16B, MYO3A, USF1, SEPTIN6, LGALS12, FBXW5, POU3F3, MAP2K5, ANKRD36, ROCK1, BFSP1, FOXA1, RNF212B,
LRRC9, FCN3, CELA1, ESPN, ZMPSTE24, MAP9, SMARCA1, SLC25A27, HSD17B11, GPS1, MTRNR2L11, EPHB6, ANKRA2, RHBDL1, POPDC3, MORN4, FNTA, ZNF564, TIMM21, WASHC3, ENTPD8, LCE4A, DENND5A, ZNF446, ABHD15,
ARHGAP25, TIMM17A, CEPT1, PGRMC1, POLR1C, CCDC43, USP34, NPNT, GLG1, MUC5B, PCSK5, UBALD2, IGHV1-3, SOST, FBRSL1, ARHGAP1, IL13, LDLRAD2, TEX19, UBE2K, PRTG, DROSHA, SLC18B1, XRCC1, CEACAM8,
SYT16, TFG, WDFY2, PSME2, DAZAP2, SYCE2, HERC1, FERMT3, DCLRE1C, NRDE2, C17orf78, VPS33B, TCP1, YTHDF3, AASDH, TNFSF13, C16orf95, LRRC3, HIC1, DLX1, ATP9A, F13A1, NUAK1, MPV17L, KCNE1,
RTL8C, MAF1, GOPC, CRYGA, REN, PRPF18, ARHGAP19, SFTPC, SRMS, TNFRSF4, ART5, CPLX3, HBP1, GSDMC, PLPP4, H3-5, ABCA5, NR4A1, COX7B2, PCIF1, LMF2, FCAMR, AIFM3, NLN, REEP1,
PIGR, TLE6, ZNF419, RAD21L1, PDGFD, RIN3, REC8, COASY, OR8B8, SEMA6B, STMN1, SERPINB10, NUSAP1, TIMD4, CCNK, LRRC39, METTL24, TUBA3C, CACUL1, FOXE1, KCNJ11, MAP6, B3GNT7, KBTBD11, MTFMT,
CRHR2, ZP4, NUDT5, PRDX2, COL4A1, DDX59, FAM120B, TECPR1, EBAG9, MT1HL1, NBPF20, KRTCAP3, CLK3, CNNM4, OR4D1, VMA22, OR2S2, RGN, GPR68, MALT1, SBF2, KIAA1586, CHRAC1, XPA, SRGAP2C,
GLRB, CBLN2, CCDC87, ORC2, SLITRK5, AHCYL2, ZNF425, H2AC6, SRFBP1, FTSJ1, GPR65, ARSI, TOR1B, ANKRD10, MPST, ADGRF2P, LMAN1L, ABCA8, CHRM1, CELSR1, RNASEH1, GFI1, IRX4, HS6ST2, VSTM2L,
DSEL, CCL5, ESRRB, RGS13, GTF2A1, PDE4DIP, LAMA3, WWP1, ZNF98, AK8, POP1, TCF7L1, DLEC1, KRTAP2-3, ATP9B, CHRDL1, HESX1, MYCN, MYRF, RGPD2, SYT15, TCF7L2, NDUFAF8, SYNE3, PEX13,
MED15, FETUB, WNT5A, BEND4, DOK5, RHPN2, MMRN1, GBE1, CCDC7, PLSCR3, ABHD4, PROSER2, STAT4, POLR2J2, COL4A2, CLEC14A, SFTPA2, STRC, IGLJ7, ITPKC, PAK2, BANF1, DDX27, GPR141, SBF1,
ATOH7, TAS2R14, PUSL1, VASH2, RABL3, KRR1, LDLRAD3, ACSM4, TRPC6, LUM, RNASEH2B, MAB21L1, PLPBP, CDH4, SQLE, SGSM3, SUPT16H, APOL2, DLEU1, ZNF121, NKIRAS1, HRK, LIN52, HIF3A, SEMA6D,
FAH, ZNF233, APBA1, RGS8, TCEAL3, CHST2, CHORDC1, RSPRY1, NMU, PRAF2, STK39, MRRF, GPR82, PSTPIP1, MSX2, RMND5B, SLC49A4, WBP1, GLOD5, EHD1, GJB4, KATNAL1, CFL2, HNRNPA1L2, ADH6,
SKAP2, PSMG2, DCUN1D4, CALM1, SLC22A5, SECISBP2, GLRA1, LIPI, PRSS41, SLC35D4, TMEFF1, CFHR4, ADCYAP1R1, PDE12, AK9, HAUS6, ADHFE1, SYNDIG1L, TMEM63B, TIAM1, METTL13, ZBTB16, PTPN14, ESRP1, CDK5R2,
ZFY, GCK, LRRC73, OLFM4, ANOS1, MUC21, CYP4F22, ELMO3, SP9, NUDT6, FBXL9P, MRPS28, PPAN, AAGAB, RNF34, SEC16A, LRCH3, LARP7, MRPL36, CATSPERB, CENPE, MOB3A, EYA4, DCAF4, NIP7,
MRAP2, ELOVL2, ANKRD62, EVC2, R3HDM2, GTF2A2, CRYBA1, OR13J1, FAM240C, GPR12, GNB1, PAAT, TMEM216, CCDC116, ELOVL1, ARAP3, HADHB, SLC1A4, IL16, AAMDC, TMEM214, PSEN1, NAPEPLD, PPARD, TUBA1C,
HNF4A, HSD17B1, ZNF790, SNTG2, ZSWIM7, FAM193B, RB1CC1, SLN, CRY2, CLDN7, POU5F2, STPG2, HUNK, SPINK1, SMCR8, GAS6, CEP20, GPR39, GAS7, RPRM, SLFN5, UTP20, LYPD8, HAUS3, SP140,
VN1R2, TNNC1, DRC1, RNF114, PODN, NCOA2, CYP2S1, LYRM7, TDRD12, LPCAT3, ADGRD1, ZNF226, FAXC, SACK1A, PIGBOS1, SIN3A, IGHV4-34, LBR, ITGB1, CRYGS, AMZ1, MAGEF1, PTK7, GASK1B, BLOC1S4,
ATP6V1A, MEIS2, SELP, HPRT1, OSR2, PKD1L3, STK4, MESP2, SPIN3, IGLV1-47, DMXL2, CSDC2, VAMP5, ZNF358, TXN2, CCBE1, IAPP, AP3D1, LINC03041, PFDN5, PMF1, DOCK3, TMEM35B, SLC10A6, VCL,
PSMD7, WIPF3, PMS1, NHLRC4, CCDC190, DLX6, HYCC2, NDUFS5, TBL2, MRGPRX4, TMEM132B, EMG1, ZNF165, CLEC12A, EPHA1, TRIM16, ZNF189, FUBP1, SCG2, CARS2, CFAP92, PRKCZ, NR1D2, MPC1L, FRY,
RHOJ, NAA25, MAML3, SUPT4H1, LRIG3, NOL3, MBD2, MAPRE3, PDE2A, CA13, PLXNB2, LRGUK, SHROOM4, RNF115, KLK3, PRRX1, HASPIN, SP2, KIF1B, CRB1, EGFR, UPP2, USP21, RTP4, DDIAS,
PLD5, APBB3, IFT52, JPT2, SPMIP3, KRT77, HEPACAM2, UPRT, ASCC2, ZBED8, SLC38A7, IRX5, MPZL2, SLC2A4, HEXIM1, PPP6C, ASXL1, ADAMTS16, CHEK1, SLAMF9, ZBTB47, SYT2, OR5K1, RAPGEF2, SPEM1,
CIROP, OTUD5, RRAGD, NMNAT1, FOXB1, UBN2, SIN3B, DLG5, CRH, MT1H, CKAP2, CXCL5, KCTD21, GPR84, TMEM190, BCL7A, TSPOAP1, IRF2BP2, TRBJ2-1, SLC8A2, SCNM1, EDRF1, ARMH1, HNRNPM, C11orf40,
B3GNT5, MGAT5B, ARMH4, MT-CO1, MPHOSPH10, RAB37, THRAP3, HERC4, FIGN, OR52B4, TRBV5-3, B3GNT9, SRARP, FAP, RNF214, OR4C3, KCNK18, SYK, CYP4A11, SEC24B, TEKT4, AIDA, TNFSF15, NPPB, C5orf63
